Gene list: Lung V2 (HLCA)-ann Level 3-T Cell Lineage
Species: Homo sapiens
Database: Enrichr library Azimuth 2023
Set type: marker genes of a cell type
Resource: https://azimuth.hubmapconsortium.org/

Genes (9):
- CCL5 (C-C motif chemokine ligand 5)
- CXCR4 (C-X-C motif chemokine receptor 4)
- CD2 (CD2 molecule)
- TRAC (T cell receptor alpha constant)
- CORO1A (coronin 1A)
- IL32 (interleukin 32)
- CD3E (CD3 epsilon subunit of T-cell receptor complex)
- CD3D (CD3 delta subunit of T-cell receptor complex)
- TRBC2 (T cell receptor beta constant 2)
